negative regulation of focal adhesion assembly
Macaca mulatta, Gene Ontology annotations

Any process that stops, prevents, or reduces the frequency, rate or extent of focal adhesion assembly, the establishment and maturation of focal adhesions.

Identifier: GO:0051895
Synonyms: down regulation of focal adhesion formation; down-regulation of focal adhesion formation; downregulation of focal adhesion formation
Parent terms: is a negative regulation of cell-matrix adhesion; is a regulation of focal adhesion assembly; is a negative regulation of cell-substrate junction organization; is a negative regulation of cell junction assembly
Regulates: negatively regulates focal adhesion assembly
Aspect: biological process
Evidence codes: IBA biological aspect of ancestor; IEA electronic annotation; ISS sequence or structural similarity

Genes annotated directly (3):
- ITGB1BP1 (integrin subunit beta 1 binding protein 1): involved in, IEA; IBA
- APOD (apolipoprotein D): involved in, IEA; ISS
- RCC2 (regulator of chromosome condensation 2): involved in, IEA; ISS

Genes annotated directly: involved in, IEA (10):
- ACVRL1 (activin A receptor like type 1)
- ARHGAP6 (Rho GTPase activating protein 6)
- CAPN2 (calpain 2)
- CORO1C (coronin 1C)
- DLC1 (DLC1 Rho GTPase activating protein)
- DMTN (dematin actin binding protein)
- DUSP22 (dual specificity phosphatase 22)
- PHLDB2 (pleckstrin homology like domain family B member 2)
- RAB40C (RAB40C, member RAS oncogene family)
- RNF7 (ring finger protein 7)
